Organism: Mus musculus
Source: Mouse Genome Informatics, Mammalian Phenotype annotations of single-gene genotypes

Genes whose perturbation gives this phenotype (7):
- Tmem53 (transmembrane protein 53): Tmem53<em1Ikeg>/Tmem53<em1Ikeg> PMID:33824347
- Col1a1 (collagen, type I, alpha 1): Col1a1<tm1Jae>/Col1a1<tm1Jae> PMID:11032854
- Lrp4 (low density lipoprotein receptor-related protein 4): Lrp4<tm1.1Pg>/Lrp4<tm1.1Pg> PMID:28477420
- Ank (progressive ankylosis): Ank<tm1.1Ejr>/Ank<tm1.1Ejr> PMID:19257826
- Sgsh (N-sulfoglucosamine sulfohydrolase (sulfamidase)): Sgsh<mps3a>/Sgsh<mps3a> PMID:10561464
- Naa10 (N(alpha)-acetyltransferase 10, NatA catalytic subunit): Naa10<tm1Jprk>/Naa10<tm1Jprk> PMID:25376646
- Ppt1 (palmitoyl-protein thioesterase 1): Ppt1<tm1Hof>/Ppt1<tm1Hof> PMID:11717424

Further genes annotated to more specific terms (2):
Kl Far

Phenotype: thick neurocranium
increased thickness of the bones of the skull enclosing the brain
Identifier: MP:0030278
Synonyms: calvarial thickening; increased calvarial thickness; increased thickness of the calvaria; increased thickness of the calvarium; increased thickness of the cranial vault; increased thickness of the skull cap
Parent terms: is a abnormal neurocranium morphology
Child terms with annotated genes: thick zygomatic arch (2)
